Transcription factor: SRY (sex determining region Y)
Species: Homo sapiens
Database: ChEA3 tissue library, upper GI
Content: genes co-expressed with the factor in samples of this tissue

Co-expressed genes (300):
FAM32BP, MT1B, PHB1P17, RAB9AP2, CTD-2008P7.5, WARS1P1, RP11-15H7.2, RP11-206P5.2, PSG8, CTD-2026D23.1, OR7E122P, TAAR2, OR4K16P, RP11-224O19.5, PDCL2P2, AC099799.1, SETP16, PHF2P2, HMGB3P10, OR2T12, TRIM64, RP11-368P15.2, BNIP3P42, OFD1P4Y, OR7E23P,
OR4A16, RP11-693N9.1, TRIM64FP, RP4-597N16.1, FEM1AP2, OR6C7P, COX6B1P5, AC112719.1, AC108938.3, RBMY1J, RP11-153F5.2, PGBD4P1, KRTAP19-5, RP11-197P3.1, RP11-630H24.4, FAM197Y6, POM121L2, RP11-272L13.2, RP1-37N7.6, RP11-760D2.10, RP11-665C16.8, RP5-1042K10.12, APOOP4, FAM197Y2, RP11-241I20.1,
MTCO3P30, RP11-98H4.1, NDUFA3P4, RNASEH2CP1, RP11-545G3.2, RP11-174C7.1, ACTR3BP1, SNRPGP1, RPL30P13, RP11-98E6.1, RP11-483E23.3, ATP6V1G1P2, RP11-87N24.1, OR7E10P, SNRPFP4, CTB-50L17.2, RP1-321E8.5, OR6R1P, RP1-127L4.10, RP11-290L1.7, RP1-197J16.1, RP11-347H15.6, TMEM95, RP11-399F4.1, BCL2L10,
TPT1P6, RPL7P16, PHKBP2, MRPL9P1, CTD-2151L9.2, OR7M1P, KIR3DL3, MTRF1LP2, CTA-85E5.7, RP11-231P20.5, CRYGN, RP4-808O4.2, KIR2DL1, CUL4AP1, RP11-740C1.2, TRMT112P2, CDCA4P2, AC074338.4, RP5-1050K3.3, RP11-214J9.1, KRT36, AC069213.4, HMGA1P5, PHB1P16, PTBP1P,
MTND5P20, TMPRSS11GP, AP000641.1, NPVF, C1orf94, WFDC5, KRT16, RP11-51F16.9, ARF1P2, DDX11L1, RP11-615I2.3, GAPDHP56, OR4C5, POLR2MP1, RBMY1F, SPATA8, FCF1P8, XKRYP1, XKRYP2, HNRNPA1P1, RP11-718B12.5, RP11-155N3.4, VN1R107P, OSTCP5, KARS1P2,
RP11-1079J22.1, AC004129.7, AC125634.1, CYP2AC1P, SDF2L1, AC006326.3, FNDC7, CTB-16J4.1, MARCKSL1P1, PDHA1P1, RP11-399K21.5, BIN2P1, AC007386.3, ABT1P1, BNIP3P16, RPS3AP35, CTA-292E10.7, PRAMEF31P, RP11-19G24.1, DSG4, RP1-180M12.1, AC098831.4, RPS4Y1, MRPS21P6, GLTP,
DUX4L17, KRT6C, RP11-291H24.1, TSPY2, RP11-46I1.2, RPL7AP3, KHDC3L, OR4F3, AC013410.1, MAGOH3P, AC000041.10, PLA2G4E, ABCA12, RP11-253M7.3, MT1H, AC115115.4, RPS12P10, PSMA3P1, ZFYVE9P2, SEPTIN14P4, RP11-585F1.6, CTD-2555K7.1, HMGA2, THA1P, ARF1P1,
KRT14, CTD-2525I3.8, AC024937.2, IGSF21, CCNB1IP1P1, RP11-381E24.4, RP11-767L7.2, RP11-174O3.1, RP11-22B23.2, ITM2BP1, GJB2, S100A7, TPRKBP2, OR7E18P, TMPRSS11D, GLDC, AVP, THAP12P1, AC007256.5, RP4-733B9.1, PLA2G3, RP11-174F8.1, RP11-449H3.2, IL36R, AC079150.2,
NTN3, GPR152, RP11-62G11.1, LUZP6, OR51M1, RPL39P34, FABP5, KRT8P38, SEC13P1, AC138645.1, RP11-1053O12.1, YWHABP2, MRE11P1, SERPINB13, RP11-177A2.5, RBM43P1, TMEM235, RP13-672B3.5, RP11-316K19.3, RP11-417N10.3, AC016772.4, AC005626.3, RP11-989E6.11, RP11-294J22.5, LIPK,
PCED1CP, SPRR2B, IL36G, RP3-405J10.2, LGALS7B, AC004057.1, AC064836.3, RP11-83M16.1, RPL23AP30, ENPP7P9, GAPDHP54, RP11-89K10.2, ALS2CL, H3P6, RPS10P18, KB-1582A10.2, RP11-321E2.8, RP1-90J20.10, SPRR2A, PSG9, RP11-428G5.4, LCE2C, KRT6B, TGM1, RP11-110I1.5,
DUX4L46, RP11-290P14.2, GS1-164F24.1, NEBL, ALOX15B, AC005794.1, NDUFB4P4, CTB-51E13.1, RP11-510I6.3, FGF8, VN1R21P, DNAJB6, HNRNPL, DSG3, HNRNPA3P5, UGT1A5, AQP3, SPRR2E, CA12, RP11-579O24.1, GJB6, RP5-935K16.2, OR2L13, DSC2, S100A16,
RP11-676F20.2, RP11-153F5.3, SPRR1B, MAPK6P3, MTATP6P22, IL1RN, SPRR2C, RAPGEFL1, RP11-1217F2.22, PI3, QRSL1P2, NIBAN2, HLA-DRB2, RPL7L1P12, RP11-556O9.3, PPL, RP1-128O3.5, C15orf62, S100A2, CDY4P, RP11-339F13.2, EVPL, AL355480.3, CLCA2, SQLE
